Organism: Homo sapiens
Source: miEAA, GO Annotations indirect mature

microRNAs (119):
- hsa-miR-484
- hsa-miR-17-5p
- hsa-miR-4328
- hsa-miR-6839-3p
- hsa-miR-335-3p
- hsa-miR-15b-5p
- hsa-miR-5196-5p
- hsa-miR-4503
- hsa-miR-4659b-3p
- hsa-miR-516b-3p
- hsa-miR-3942-3p
- hsa-miR-4524b-5p
- hsa-miR-15a-5p
- hsa-miR-3940-5p
- hsa-miR-520g-3p
- hsa-miR-30a-3p
- hsa-miR-520d-3p
- hsa-miR-6765-3p
- hsa-miR-7107-5p
- hsa-miR-4713-3p
- hsa-let-7g-3p
- hsa-miR-526b-3p
- hsa-miR-302a-3p
- hsa-miR-7977
- hsa-miR-449b-3p
- hsa-miR-629-5p
- hsa-miR-4653-3p
- hsa-miR-4747-3p
- hsa-miR-6740-5p
- hsa-miR-372-3p
- hsa-miR-6504-3p
- hsa-miR-4786-3p
- hsa-miR-7152-5p
- hsa-miR-93-5p
- hsa-miR-519d-3p
- hsa-miR-3158-3p
- hsa-miR-584-5p
- hsa-miR-370-3p
- hsa-miR-671-5p
- hsa-miR-520c-3p
- hsa-miR-6893-3p
- hsa-miR-302d-3p
- hsa-miR-520a-3p
- hsa-miR-3190-5p
- hsa-miR-4507
- hsa-miR-302e
- hsa-miR-182-5p
- hsa-miR-628-3p
- hsa-miR-30e-3p
- hsa-miR-186-3p
- hsa-miR-373-3p
- hsa-miR-543
- hsa-miR-5006-3p
- hsa-miR-4726-3p
- hsa-miR-302b-3p
- hsa-miR-106b-5p
- hsa-miR-124-3p
- hsa-miR-922
- hsa-miR-522-3p
- hsa-miR-643
- hsa-miR-6757-3p
- hsa-miR-4446-5p
- hsa-miR-4707-3p
- hsa-miR-106a-3p
- hsa-let-7c-3p
- hsa-miR-4659a-3p
- hsa-miR-6792-5p
- hsa-miR-20a-5p
- hsa-miR-6807-5p
- hsa-miR-6514-5p
- hsa-miR-302c-3p
- hsa-miR-218-2-3p
- hsa-miR-3674
- hsa-miR-6764-5p
- hsa-miR-503-5p
- hsa-miR-4755-5p
- hsa-miR-16-5p
- hsa-miR-224-3p
- hsa-miR-520b-3p
- hsa-miR-106a-5p
- hsa-miR-195-5p
- hsa-miR-298
- hsa-miR-6778-3p
- hsa-miR-6875-3p
- hsa-miR-2115-5p
- hsa-miR-3074-5p
- hsa-miR-606
- hsa-miR-155-5p
- hsa-miR-758-5p
- hsa-miR-7162-5p
- hsa-miR-574-5p
- hsa-miR-888-5p
- hsa-miR-610
- hsa-miR-520h
- hsa-miR-493-5p
- hsa-miR-516a-3p
- hsa-miR-6840-3p
- hsa-miR-20b-5p
- hsa-miR-4435
- hsa-miR-4747-5p
- hsa-miR-424-5p
- hsa-miR-4694-3p
- hsa-miR-6510-5p
- hsa-let-7a-2-3p
- hsa-miR-30d-3p
- hsa-miR-5195-3p
- hsa-miR-6804-3p
- hsa-miR-145-5p
- hsa-miR-4524a-5p
- hsa-miR-1915-3p
- hsa-miR-7151-3p
- hsa-miR-4438
- hsa-miR-520e-3p
- hsa-miR-4687-5p
- hsa-miR-497-5p
- hsa-miR-6838-5p
- hsa-miR-1234-3p
- hsa-miR-150-5p
- hsa-miR-646

microRNA set: Golgi to plasma membrane transport vesicle (GO:0070319)
